Huntington disease
Rattus norvegicus, PANTHER Pathway, Enrichment Map gene sets

Identifier: P00029
Note: members projected from human orthologs

Genes (83):
Hip1r Actb Capn12 Arpc1a Tp53 Capns2 Tubb5 Capns1 Acta1 Dnah5 Mapk9 Map2k4 Kalrn Dlg4 Rhoq Cltb Capn7 Tubb2a Dnal4 Tbp Dync1i1 Htt Hip1 Capn2 Map3k10
Grin2c Bdnf Capn11 Grik4 Tubb3 Tubb6 Ap2a2 Casp3 Cyc1 Rac2 Rhog Capn1 Sp1 Dnai2 Fos Casp8 Dnah8 Jun Actg2 Dynll1 Arpc1b Actg1 Actbl2 Grin2b Capn9
Grik3 Grik5 Tubb4b Rhoj Grik1 Grin1 Dync1h1 Dynll2 Capn6 Tp73 Dync1li1 Crebbp Ift57 Grik2 Dync1li2 Actc1 Grin2a Dync2h1 Tp63 Capn5 Rac1 Grin2d Arpc5 Map2k7 Cyfip1
Dctn1 Actr2 Hap1 Tubb2b Dync1i2 Capn3 Apaf1 Gapdhs
